negative regulation of rRNA processing
Sus scrofa, Gene Ontology annotations

Any process that stops, prevents, or reduces the frequency, rate or extent of rRNA processing.

Identifier: GO:2000233
Parent terms: is a negative regulation of gene expression; is a negative regulation of RNA metabolic process; is a negative regulation of ribosome biogenesis; is a regulation of rRNA processing
Regulates: negatively regulates rRNA processing
Aspect: biological process
Evidence codes: IEA electronic annotation

Genes annotated directly (1):
- KAT2B (lysine acetyltransferase 2B): involved in, IEA
